microvillus
Homo sapiens, Harmonizome dataset GeneRIF Biological Term Annotations

Thin cylindrical membrane-covered projections on the surface of an animal cell containing a core bundle of actin filaments. Present in especially large numbers on the absorptive surface of intestinal cells. (Gene Ontology, GO_0005902)

Set type: biological term
Association: gene-biological term associations from literature-supported statements describing functions of genes
Measurement: association by literature curation

Genes (9):
SELPLG, STX3, SLC9A1, PODXL, ICAM1, RAB11A, VIL1, RAB8A, MYO5B
